STARD3
Homo sapiens, miEAA, miRTarBase mature

microRNAs (25):
- hsa-miR-6876-5p
- hsa-miR-6797-5p
- hsa-miR-6808-5p
- hsa-miR-765
- hsa-miR-1321
- hsa-miR-6130
- hsa-miR-4756-5p
- hsa-miR-6893-5p
- hsa-miR-6883-5p
- hsa-miR-6133
- hsa-miR-605-3p
- hsa-miR-4510
- hsa-miR-4476
- hsa-miR-6127
- hsa-miR-766-5p
- hsa-miR-1249-5p
- hsa-miR-7106-5p
- hsa-miR-3714
- hsa-miR-6785-5p
- hsa-miR-4728-5p
- hsa-miR-3194-5p
- hsa-miR-4739
- hsa-miR-149-3p
- hsa-miR-6129
- hsa-miR-940
